# MP:0000166 abnormal chondrocyte morphology

Organism: Mus musculus
Source: Enrichr library MGI Mammalian Phenotype 2017
Set type: genes associated with a phenotype

Genes (54):
Acan, Acp5, Ank, Atf2, Bmpr1b, Cbfb, Chsy1, Chuk, Col11a2, Col27a1, Col2a1, Col9a1, Comp, Cyp26b1, Disp1, Dym, Egfr, Enpp1, Evc, Fgfr2, Fgfr3, Flnb, Fosl2, Ghr, Gnptab,
Hspg2, Hyal1, Idua, Igf1, Ihh, Lrp4, Matn3, Mia3, Mmp14, Ncdn, Npr2, Mia, Papss2, Pbx1, Phex, Pkdcc, Ccn3, Prickle1, Pth1r, Pthlh, Ror2, Runx2, Shh, Smad3, Spart,
Tnfsf11, Trip11, Trps1, Vdr
